Gene set: Rab GTPase binding (GO:0017137)
Species: Saccharomyces cerevisiae
Database: YeastEnrichr library GO Molecular Function 2018
Set type: genes annotated to a Gene Ontology molecular function

Genes (20):
- GYP8 (GTPase-activating protein GYP8)
- RIC1 (Ric1p)
- SRO77 (putative Rab GTPase-binding protein SRO77)
- VAM6 (Vam6p)
- MSB4 (Rab GTPase-activating protein MSB4)
- RGP1 (Rgp1p)
- YIP5 (Yip5p)
- GYP7 (GTPase-activating protein GYP7)
- YIP4 (Yip4p)
- GYP1 (GTPase-activating protein GYP1)
- MRS6 (GTPase-activating protein MRS6)
- BUB2 (Bub2p)
- VPS41 (Vps41p)
- SEC15 (Rab GTPase-binding exocyst subunit SEC15)
- MSB3 (Rab GTPase-activating protein MSB3)
- MDR1 (GTPase-activating protein MDR1)
- VPS52 (Vps52p)
- GYP6 (GTPase-activating protein GYP6)
- SRO7 (Rab GTPase-binding protein SRO7)
- GYP5 (GTPase-activating protein GYP5)
